Phenotype: increased duration of protein localization to cell division site
Species: Schizosaccharomyces pombe
Database: PomBase single-locus phenotype annotations
Description: A cellular process phenotype observed in the vegetative growth phase of the life cycle in which a protein is localized to the cell division site for longer than normal.
Identifier: FYPO:0002527
Synonyms: increased duration of protein localisation to cell division site; increased duration of protein localization to cell division site during vegetative growth; prolonged protein localization to cell division site
Parent terms: is a abnormal protein localization to cell division site

Genes whose perturbation gives this phenotype (7):
- cdc16 (two-component GAP Cdc16): cdc16-116 (amino_acid_mutation, Not assayed or wild type, microscopy) PMID:22905165
- scd1 (RhoGEF Scd1): scd1delta (deletion, microscopy) PMID:31719163
- dss1 (proteasome regulatory particle lid subunit Dss1): dss1delta (deletion, microscopy) PMID:30355493
- cdc11 (SIN component scaffold protein cdc11): cdc11-S5D (amino_acid_mutation, Not assayed or wild type, microscopy) PMID:22419817
- myo2 (myosin II heavy chain myo2): myo2-E1 (amino_acid_mutation, Not assayed or wild type, microscopy) PMID:30928696
- gef1 (RhoGEF for Cdc42 (Gef1)): gef1-S112A (amino_acid_mutation, Not assayed or wild type, microscopy) PMID:31719163
- ksg1 (serine/threonine protein kinase Ksg1): ksg1-208 (amino_acid_mutation, Not assayed or wild type, cell growth assay) PMID:35082773
